# TG(15:0/18:3(9Z,12Z,15Z)/16:0)

Organism: Homo sapiens
Source: Harmonizome dataset HMDB Metabolites of Enzymes
Set type: metabolite
Association: protein-metabolite associations by manual literature curation
Measurement: association by literature curation

Genes (34):
MGLL, APOA4, APOA5, PNLIPRP2, APOC3, DGAT1, LIPE, PNLIPRP1, CPT2, CPT1B, MOGAT2, CD36, APOE, LIPG, PNPLA4, MOGAT1, SLC27A1, PLB1, PNPLA3, LIPC, P4HB, CES1, PNLIP, APOB, APOA1,
LIPF, CEL, CETP, LIPA, CPT1A, DGAT2, MTTP, MOGAT3, LPL

Link: http://www.hmdb.ca/metabolites/HMDB43628
